Organism: Homo sapiens
Source: DisGeNET, all sources
Class: Disease or Syndrome

Score 0.1 to 0.3 (1):
- CALCA (calcitonin related polypeptide alpha)

Score below 0.1, mostly text-mined (42):
- S100A12 (S100 calcium binding protein A12)
- CYP1A2 (cytochrome P450 family 1 subfamily A member 2)
- PTX3 (pentraxin 3)
- ARR3 (arrestin 3)
- OPN1SW (opsin 1, short wave sensitive)
- CASR (calcium sensing receptor)
- COMT (catechol-O-methyltransferase)
- CRP (C-reactive protein)
- CXADR (CXADR cell adhesion molecule)
- CYP3A4 (cytochrome P450 family 3 subfamily A member 4)
- DBH (dopamine beta-hydroxylase)
- ACE (angiotensin I converting enzyme)
- GCG (glucagon)
- GNB3 (G protein subunit beta 3)
- GRIA1 (glutamate ionotropic receptor AMPA type subunit 1)
- GRIN2B (glutamate ionotropic receptor NMDA type subunit 2B)
- IL6 (interleukin 6)
- LEP (leptin)
- MAOA (monoamine oxidase A)
- MT-CO2 (mitochondrially encoded cytochrome c oxidase II)
- NGF (nerve growth factor)
- NPY (neuropeptide Y)
- OPRM1 (opioid receptor mu 1)
- P2RX4 (purinergic receptor P2X 4)
- PRKAR1A (protein kinase cAMP-dependent type I regulatory subunit alpha)
- PRKCG (protein kinase C gamma)
- PTGS2 (prostaglandin-endoperoxide synthase 2)
- SOD1 (superoxide dismutase 1)
- SOD2 (superoxide dismutase 2)
- SPG7 (SPG7 matrix AAA peptidase subunit, paraplegin)
- TAC1 (tachykinin precursor 1)
- TYMS (thymidylate synthetase)
- TRPV1 (transient receptor potential cation channel subfamily V member 1)
- NR1I3 (nuclear receptor subfamily 1 group I member 3)
- TRIM13 (tripartite motif containing 13)
- WDHD1 (WD repeat and HMG-box DNA binding protein 1)
- PYCARD (PYD and CARD domain containing)
- GOLPH3 (golgi phosphoprotein 3)
- P2RY12 (purinergic receptor P2Y12)
- TRPM8 (transient receptor potential cation channel subfamily M member 8)
- CXADRP1 (CXADR pseudogene 1)
- MTCO2P12 (MT-CO2 pseudogene 12)

Disease: Transformed migraine
UMLS: C1960870
